bicuspid pulmonary valve
Mus musculus, Mouse Genome Informatics, Mammalian Phenotype annotations of single-gene genotypes

the presence of two cusps or leaflets in the pulmonary valve instead of three

Identifier: MP:0010527
Synonyms: bicuspid pulmonic valve
Parent terms: is a abnormal pulmonary valve cusp morphology

Genes whose perturbation gives this phenotype (7):
- Ackr3 (atypical chemokine receptor 3): Ackr3<tm1.1Fma>/Ackr3<tm1.1Fma> PMID:17804806
- b2b3121Clo: b2b3121Clo/b2b3121Clo
- B9d2 (B9 protein domain 2): B9d2<tm1a(EUCOMM)Wtsi>/B9d2<tm1a(EUCOMM)Wtsi>
- Hoxa3 (homeobox A3): Hoxa3<tm1Mrc>/Hoxa3<tm1Mrc> PMID:1673020
- Matr3 (matrin 3): Matr3<Gt(RRR075)Byg>/Matr3<+> PMID:25574029
- Sh3pxd2a (SH3 and PX domains 2A): Sh3pxd2a<tm1b(EUCOMM)Wtsi>/Sh3pxd2a<tm1b(EUCOMM)Wtsi>
- Wrn (Werner syndrome RecQ like helicase): Wrn<b2b3121.1Clo>/Wrn<b2b3121.1Clo>
